Organism: Homo sapiens
Source: Harmonizome dataset GeneRIF Biological Term Annotations
Set type: biological term
Association: gene-biological term associations from literature-supported statements describing functions of genes
Measurement: association by literature curation

Genes (7):
ABCC9, TRPS1, FGF13, SLC29A3, ABCA5, SOX3, SOX9

Gene list: hypertrichosis
